Gene set: LINC01128
Species: Homo sapiens
Database: Enrichr library lncHUB lncRNA Co-Expression
Set type: genes whose expression correlates most with the named gene across public RNA-seq samples
Resource: https://amp.pharm.mssm.edu/lnchub/

Genes (100):
SLC30A4, GARNL3, ENTPD5, PIGH, PTPRN2, SPOCK1, ARFGAP3, RWDD2A, CAMKK2, TRIM68, NUDT9, ABCC4, OR51E2, SYT7, TDRD6, CAB39L, SPDEF, PABPC1L2A, ARHGAP6, NKX3-1, TMSB15A, SEC22C, STEAP2, KCNN2, CREB3L4,
ADRB1, BCL2L2, GOLM1, PRKD1, PMEPA1, ZNF614, CCDC149, CDYL2, ACACA, PLPPR2, PABPC1L2B, BEND4, ASTN2, FOLH1, TIGD6, ANO7, TRPV6, ERG, RAB3B, TRPM8, ZNF613, FAM219B, SERINC4, FOXA1, ENOX1,
SLC45A3, KCND3, ARHGEF26, TMEM121B, TRPM4, TUT7, RDH11, MTREX, TMPRSS2, NWD1, PPP3CA, TRIM36, MACO1, ZNF350, TMEM268, DMXL1, PEX10, PNPLA7, PRAC1, ZNF761, ERGIC1, NAAA, PRAC2, ZNF30, ZNF615,
PGM3, HOXB13, CHRNA2, ACP3, SETD7, CUX2, FAAH, STEAP1, TESK2, CPNE4, KLK3, RNF41, MIA3, PDLIM5, KLK4, ALDH1A3, ATP6V1G1, NDRG3, CHRM1, PDE9A, TXNDC16, PLPP1, ARFGEF3, KIF5C, FBXO25
